Organism: Homo sapiens
Source: Enrichr library Rummagene kinases
Set type: gene sets mined from supplementary tables of open-access papers
Resource: https://rummagene.com/

Genes (65):
SOX9 RAD18 RPS20 ZEB1 KPNA1 POLR2D MAGEH1 BCL3 TOPBP1 HRAS TCF4 PTPN11 CASP9 HMGA1 U2AF2 TFDP3 DNAJB1 DTL TUBB CHEK1 DNAJA3 CEP76 LSM3 SNRNP200 PABPC3
NUCLEOLIN PSMA3 PTPRC DYNLL1 KALRN CASP8AP2 BIRC3 TAF1L PABPC1 NCAPD2 DDX42 COL1A2 DDX21 NELFB MYH10 CANX CSK ARHGEF1 CASP1 FOSL2 GTF2H3 CCNE1 PTPRB GTF2B GNA13
DDX20 CDC6 CCND1 TAF1 FOXM1 PLK4 PCNT DERL2 GTF2E2 EIF2S1 TFDP1 GNAS SF3A2 PTPN1 VRK1

Gene list: PMC4384327-12859 2014 432 MOESM6 ESM.pdf-14-JAK1 JAK1
Study: PMC4384327
